# MP:0009873 abnormal aorta tunica media morphology

Organism: Mus musculus
Source: Enrichr library MGI Mammalian Phenotype 2017
Set type: genes associated with a phenotype

Genes (12):
- Cybb (cytochrome b-245, beta polypeptide)
- Efemp2 (epidermal growth factor-containing fibulin-like extracellular matrix protein 2)
- Fbn1 (fibrillin 1)
- Hras (Hras proto-oncogene, GTPase)
- Klf15 (Kruppel-like transcription factor 15)
- Klf2 (Kruppel-like transcription factor 2 (lung))
- Mrtfb (myocardin related transcription factor B)
- Ptgis (prostaglandin I2 (prostacyclin) synthase)
- Tab1 (TGF-beta activated kinase 1/MAP3K7 binding protein 1)
- Tmbim1 (transmembrane BAX inhibitor motif containing 1)
- Vav2 (vav guanine nucleotide exchange factor 2)
- Vav3 (vav guanine nucleotide exchange factor 3)
